Organism: Macaca mulatta
Source: Gene Ontology annotations
Aspect: biological process
Evidence codes: IEA electronic annotation

Genes annotated directly: involved in, IEA (7):
CHRD EDNRA ECE1 CDC42 NKX2-6 PLXNA4 EDN1

Further genes annotated to more specific terms (30):
- ACVR1 (activin A receptor type 1)
- APLNR (apelin receptor)
- ASB2 (ankyrin repeat and SOCS box containing 2)
- CCDC39 (coiled-coil domain 39 molecular ruler complex subunit)
- CITED2 (Cbp/p300 interacting transactivator with Glu/Asp rich carboxy-terminal domain 2)
- DLL1 (delta like canonical Notch ligand 1)
- DNAAF1 (dynein axonemal assembly factor 1)
- DNAAF19 (dynein axonemal assembly factor 19)
- DVL1 (dishevelled segment polarity protein 1)
- DVL2 (dishevelled segment polarity protein 2)
- ENG (endoglin)
- FOLR1 (folate receptor alpha)
- FOXH1 (forkhead box H1)
- GATA4 (GATA binding protein 4)
- HES1 (hes family bHLH transcription factor 1)
- IHH (Indian hedgehog signaling molecule)
- MEGF8 (multiple EGF like domains 8)
- MESP1 (mesoderm posterior bHLH transcription factor 1)
- NOTCH1 (notch receptor 1)
- NOTCH2 (notch receptor 2)
- NPHP3 (nephrocystin 3)
- PITX2 (paired like homeodomain 2)
- PKD2 (polycystin 2, transient receptor potential cation channel)
- RYR2 (ryanodine receptor 2)
- SMO (smoothened, frizzled class receptor)
- SOX17 (SRY-box transcription factor 17)
- TBX20 (T-box transcription factor 20)
- TGFBR2 (transforming growth factor beta receptor 2)
- VANGL2 (VANGL planar cell polarity protein 2)
- ZIC3 (Zic family member 3)

GO term: embryonic heart tube development
The process whose specific outcome is the progression of the embryonic heart tube over time, from its formation to the mature structure. The heart tube forms as the heart rudiment from the heart field.
Identifier: GO:0035050
Parent terms: is a tube development; is a epithelium development; part of heart development; part of embryonic organ development
Child terms with annotated genes: embryonic heart tube morphogenesis (28); embryonic heart tube elongation (1); embryonic heart tube left/right pattern formation (3)
